Organism: Sus scrofa
Source: Gene Ontology annotations
Aspect: biological process
Evidence codes: IEA electronic annotation

Genes annotated directly (2):
- ADD1 (adducin 1): involved in, IEA
- SLIT2 (slit guidance ligand 2): involved in, IEA

Further genes annotated to more specific terms (170):
A0A287AXW5, ABITRAM, ABL1, ADD2, AKT1S1, ALOX15, AQP1, AQP11, AQP12, AQP4, ARF6, ARFGEF1, ARHGAP18, ARHGAP28, ARHGAP35, ARHGAP5, ARPC5, ARPC5L, ATP13A2, AVIL, BAG4, BAIAP2L1, BAIAP2L2, BRK1, C1H15orf62,
CAPG, CAPZA1, CAPZA2, CAPZA3, CAPZB, CARMIL1, CAV3, CCDC51, CCL11, CCL26, CDC42EP1, CDC42EP2, CDC42EP3, CDC42EP4, CDC42EP5, CDH2, CDHR5, CDKL3, CFL2, CLCN3, CLN3, CLNS1A, COTL1, CRACD, CSF3,
CTTN, CYFIP1, CYFIP2, CYRIA, CYRIB, DBNL, DEPTOR, DIP2B, DNAJC16, DSCAM, DSTN, EDN1, EFNA5, EPHA7, EPS8, ESAM, EVL, EZR, F2RL1, FCHSD1, FCHSD2, FER, FLII, FRMD4B, GBA2,
GNB3, GOLGA4, GPRC5B, GSN, HAX1, HCLS1, HIP1R, HP1BP3, HYAL1, ISLR, ISLR2, JUP, KANK1, KANK2, KANK3, KANK4, LAMTOR5, LATS1, LIMA1, LMOD1, LMOD2, LOC102159063, LRRC8A, LRRC8E, MAP2,
MAP3K13, MT3, MTOR, MTPN, MYO3B, NCK1, NCK2, NCKAP1, NRP1, NTN1, P2RX7, PAK3, PDXP, PEX11A, PEX11B, PEX11G, PFN1, PFN2, PLEK, PLEKHG2, PLEKHH2, PLS1, PLXNA3, PLXNA4, POU4F2,
PRKCE, PRR16, PTK2B, RAB5A, RAP1GAP2, RASA1, RHOA, RPTOR, RSL1D1, RTN4, RTN4R, SCIN, SCT, SEMA3A, SEMA3G, SEMA4D, SEMA7A, SH3BP1, SIN3A, SNX9, SPTB, SPTBN1, SPTBN2, SSH1, SSH2,
SSH3, SVIL, TMOD1, TMOD2, TMOD3, TMOD4, TRPV4, TWF1, TWF2, ULK1, ULK2, VASP, VEGFA, VIL1, VILL, VIM, WAS, WNK1, WNK3, ZFYVE27

GO term: regulation of cellular component size
A process that modulates the size of a cellular component.
Identifier: GO:0032535
Parent terms: is a cellular component organization; is a regulation of anatomical structure size
Child terms with annotated genes: regulation of cell size (62); regulation of autophagosome size (3); regulation of actin filament length (104); regulation of cell projection size (4); regulation of peroxisome size (3); regulation of nucleus size (1); regulation of vesicle size (1)
